MP_ABNORMAL_SEBACEOUS_GLAND_PHYSIOLOGY
Mus musculus, MSigDB 2026.2.Mm, Mammalian Phenotype Ontology

any functional anomaly of the holocrine glands that secrete sebum into the hair follicles or in hairless areas into ducts

Exact source: MP:0002991

Members (18):
Plin2, Awat2, Zdhhc21, Mc5r, Cers4, Cidea, Far2, Elovl3, Scd1, Bmal1, Mpzl3, Gk5, Krt10, Fa2h, Sod1, Hsd3b6, Awat1, Acer1
